# G-quadruplex DNA binding

Organism: Dictyostelium discoideum
Source: Gene Ontology annotations
Aspect: molecular function
Evidence codes: IBA biological aspect of ancestor

Binding to G-quadruplex DNA structures, in which groups of four guanines adopt a flat, cyclic Hoogsteen hydrogen-bonding arrangement known as a guanine tetrad. The stacking of guanine tetrads results in G-quadruplex DNA structures. G-quadruplex DNA can form under physiological conditions from some G-rich sequences, such as those found in telomeres, immunoglobulin switch regions, gene promoters, fragile X repeats, and the dimerization domain in the human immunodeficiency virus (HIV) genome.

Genes annotated directly (1):
- rad50 (DNA recombination/repair protein): enables, IBA

Identifier: GO:0051880
Synonyms: G quadruplex DNA binding; G quartet DNA binding; G-DNA binding; G-quartet DNA binding; quadruplex DNA binding; tetraplex DNA binding
Parent terms: is a DNA binding
